Organism: Homo sapiens
Source: Harmonizome
Phenotype-causing gene mutations of human phenotypes from disease knowledgebases

absent lacrimal punctum: FGF10, FGFR2, FGFR3, TP63, UBR1
  No identifiable superior and/or inferior lacrimal punctum. (Human Phenotype Ontology, HP_0001092)
abnormal subcutaneous fat tissue distribution: PMM2
increased serum free triiodothyronine (ft3): THRB
  An elevated concentration of 3,3',5-triiodo-L-thyronine in the blood. (Human Phenotype Ontology, HP_0011788)
irregular ossification of hand bones: PTCH1, PTCH2, SUFU
aplasia of the vagina: PAX3, WNT4
  Aplasia of the vagina. (Human Phenotype Ontology, HP_0003250)
somatic mosaicism: ADA, GNAS, HRAS, KRAS, SLC35A2
  The presence of genetically distinct populations of somatic cells in a given organism caused by DNA mutations, epigenetic alterations of DNA, chromosomal abnormalities or the spontaneous reversion of inherited mutations. (Human Phenotype Ontology, HP_0001442)
symmetric spinal nerve root neurofibromas: NF1
  Multiple neurofibromas of the spinal nerve roots with a symmetric distribution. (Human Phenotype Ontology, HP_0006851)
absence of subcutaneous fat over entire body except buttocks, hips, and thighs: CAV1
uterine prolapse: COL3A1, RPS6KA3, SMAD3
  The presence of prolapse of the uterus. (Human Phenotype Ontology, HP_0000139)
childhood-onset truncal obesity: INPP5E, VPS13B
  Truncal obesity with onset during childhood, defined as between 2 and 10 years of age. (Human Phenotype Ontology, HP_0008915)
abnormality of the middle phalanx of the 3rd finger: GDF5
right bundle branch block: GPD1L, GYG1, POMT2, SCN5A
mild neurosensory hearing impairment: MFN2
  The presence of a mild form of sensorineural hearing impairment. (Human Phenotype Ontology, HP_0008587)
paucity of anterior horn motor neurons: GLE1
recurrent enteroviral infections: BTK, IGHM
  Increased susceptibility to enteroviral infections, as manifested by recurrent episodes of enteroviral infection. (Human Phenotype Ontology, HP_0002743)
rheumatoid arthritis: ACP5, CES1
  An arthritis that is an autoimmune disease which attacks healthy cells and tissue located_in joint. (Human Disease Ontology, DOID_7148)
frontal upsweep of hair: CREBBP, MED12, NDN, SNRPN, UBR1
  Upward and/or sideward growth of anterior hair. (Human Phenotype Ontology, HP_0002236)
triangular epiphyses of the proximal phalanges of the hand: GDF5
absent tibia: LMBR1, MIPOL1
  Absence of the tibia. (Human Phenotype Ontology, HP_0009556)
sertoli cell neoplasm: STK11
  The presence of a neoplasm of the testis with origin in a Sertoli cell. (Human Phenotype Ontology, HP_0100619)
cone-shaped epiphyses of the middle phalanges of the hand: GDF5, TRPS1
congenital pyloric atresia: ITGA6, ITGB4
  Congenital atresia of the pylorus. (Human Phenotype Ontology, HP_0004399)
abnormal natural killer cell physiology: SH2D1A, STXBP2, UNC13D, WIPF1
  A functional anomaly of the natural killer cell. (Human Phenotype Ontology, HP_0012177)
hypoplastic labia minora: NDN, ORC1, SETBP1, SNRPN
lacunar retinal depigmentation: KIF11
cerebral hamartomata: GLI3, OFD1, SOX2, TSC1, TSC2
  The presence of a hamartoma of the cerebrum. (Human Phenotype Ontology, HP_0009731)
short femur: AGPS, FLNB, GDF5, IHH, ZBTB16
  An abnormal shortening of the femur. (Human Phenotype Ontology, HP_0003097)
abnormality of the epiphysis of the middle phalanx of the 2nd finger: BMP2, BMPR1B, GDF5
ulnar deviation of the 2nd finger: BMP2, BMPR1B, GDF5, HOXA13
  Displacement of the 2nd (index) finger towards the ulnar side. (Human Phenotype Ontology, HP_0009464)
fragmented, irregular epiphyses: COMP

Collection: HPO Gene-Disease Associations
